protein-cysteine S-palmitoyltransferase activity
Sus scrofa, Gene Ontology annotations

Catalysis of the transfer of a palmitoyl (systematic name, hexadecanoyl) group to a sulfur atom on the cysteine of a protein molecule, in the reaction hexadecanoyl-CoA + L-cysteinyl-[protein] = CoA + S-hexadecanoyl-L-cysteinyl-[protein].

Identifier: GO:0019706
Parent terms: is a palmitoyltransferase activity; is a protein-cysteine S-acyltransferase activity
Child terms with annotated genes: Ras palmitoyltransferase activity (1)
Aspect: molecular function
Evidence codes: IBA biological aspect of ancestor; IEA electronic annotation; ISS sequence or structural similarity

Genes annotated directly (1):
- GLUL (glutamate-ammonia ligase): enables, IEA; ISS

Genes annotated directly: enables, IEA; IBA (20):
ZDHHC13, ZDHHC20, ZDHHC9, ZDHHC17, ZDHHC3, ZDHHC14, ZDHHC23, ZDHHC18, ZDHHC24, ZDHHC2, ZDHHC6, ZDHHC7, ZDHHC22, LOC102164641, ZDHHC11, ZDHHC1, ZDHHC21, ZDHHC19, ZDHHC15, A0A5G2R2A0

Genes annotated directly: enables, IEA (8):
ZDHHC5, HHAT, KMT2C, ZER1, ZCCHC4, ZDHHC16, ZDHHC8, YKT6
